# Congenital Adrenal Hyperplasia due to 11-Beta-Hydroxylase Deficiency

Organism: Rattus norvegicus
Source: Rat Genome Database disease ontology annotations
Evidence codes: ISO sequence orthology

Genes annotated directly (1):
- Cyp11b2 (cytochrome P450, family 11, subfamily b, polypeptide 2): ISO from CTD; ISO from OMIM; ISO from ClinVar PMID:10487675

Identifier: DOID:9005925
Synonyms: 11-Beta-hydroxylase deficiency; 11B Hydroxylase Deficiency; Adrenal hyperplasia 4; Adrenal Hyperplasia, Congenital, Due To Steroid 11-Beta-Hydroxylase Deficiency; Adrenal Hyperplasia, Hypertensive Form; Adrenal Hyperplasia IV
Parent terms: is a congenital adrenal hyperplasia
